GO term: mitotic cohesin complex
Species: Homo sapiens
Database: Gene Ontology annotations
Description: A cohesin complex that mediates sister chromatid cohesion during mitosis; has a subunit composition distinct from that of the meiotic cohesin complex.
Identifier: GO:0030892
Parent terms: is a cohesin complex
Aspect: cellular component
Evidence codes: IBA biological aspect of ancestor; IDA direct assay; IPI physical interaction

Genes annotated directly (6):
- RAD21 (RAD21 cohesin complex component): part of, IPI PMID:23242214
- SGO1 (shugoshin 1): part of, IBA
- SGO2 (shugoshin 2): part of, IDA PMID:18084284; IBA
- SMC1A (structural maintenance of chromosomes 1A): part of, IPI PMID:23242214
- SMC3 (structural maintenance of chromosomes 3): part of, IPI PMID:23242214; IBA
- STAG2 (STAG2 cohesin complex component): part of, IPI PMID:23242214

Shown not to apply (1):
- DDX11 (DEAD/H-box helicase 11): colocalizes with, IDA PMID:17105772
